Set: pneumothorax
Species: Homo sapiens
Database: Harmonizome dataset GeneRIF Biological Term Annotations
Set type: biological term
Association: gene-biological term associations from literature-supported statements describing functions of genes
Measurement: association by literature curation

Genes (10):
- ALK (ALK receptor tyrosine kinase)
- BLVRA (biliverdin reductase A)
- FBLN5 (fibulin 5)
- FLCN (folliculin)
- FTMT (ferritin mitochondrial)
- HIF1A (hypoxia inducible factor 1 subunit alpha)
- HMOX1 (heme oxygenase 1)
- SERPINA1 (serpin family A member 1)
- SOD1 (superoxide dismutase 1)
- TERT (telomerase reverse transcriptase)
